# CBX5 (human)

Organism: Homo sapiens
Source: Enrichr library TRANSFAC and JASPAR PWMs
Set type: genes with a predicted binding motif of a transcription factor near the promoter
Resource: http://jaspar.genereg.net/html/DOWNLOAD/

Genes (40):
AKR1C2, AMN, ANAPC2, ANKRD29, B3GNT8, BTD, C1GALT1C1, CATSPERT, COMMD7, ENAM, ERG, FARP2, GREB1L, GTF2A1, GTPBP10, HDAC6, IFNGR1, ITGB7, LHFPL1, MEF2D, MGAT4C, NAALADL2, NBPF15, NBPF9, OR2C3,
OR2F1, OR2S2, OR4C13, PCDH9, PDE6C, PDSS1, PRICKLE2, PTGER3, RPS15, RPS27L, SLC12A1, TAS2R38, TIFAB, TMEM60, WDR26
